GO0047372 acylglycerol lipase activity
Mus musculus, miEAA, miRWalk GO mature

microRNAs (4):
mmu-miR-15a-5p, mmu-miR-17-5p, mmu-miR-301b-3p, mmu-miR-758-3p
